GO term: poly(A)+ mRNA export from nucleus
Species: Candida dubliniensis CD36
Database: Gene Ontology annotations
Description: The directed movement of poly(A)+ mRNA out of the nucleus into the cytoplasm.
Identifier: GO:0016973
Synonyms: poly(A) mRNA export from nucleus; poly(A)+ mRNA export from cell nucleus; poly(A)+ mRNA export out of nucleus; poly(A)+ mRNA transport from nucleus to cytoplasm; poly(A)+ mRNA-nucleus export
Parent terms: is a mRNA export from nucleus
Aspect: biological process
Evidence codes: IEA electronic annotation

Genes annotated directly: acts upstream of or within, IEA (7):
- KAP120 (Kap120p)
- CD36_16100 (linker nucleoporin)
- NUP84 (Nup84p)
- CD36_84550 (RNA-binding protein)
- ELF1 (Elf1p)
- CD36_54230 (uncharacterized protein)
- CD36_11160 (uncharacterized protein)
